Single cell expression cluster 3: Early primary spermatocytes - Early meiosis
Homo sapiens, Human Protein Atlas

Genes (153):
DPEP3, AWAT2, CT55, ZNF574, NKX2-4, RAD51AP2, HAUS5, GML, SYCP1, ZCWPW1, SMC1B, SUGP2, TAF12, GPAA1, DMRTC2, BEND2, PRSS21, SSX1, PRDM9, TERB1, TEX11, OR1M1, ENSG00000289722, CSAG3, SYCE2,
SPATC1, SUPT20HL2, FTHL17, H2BW2, CCDC172, SCML1, ANKRD62, CT47C1, MAGEB6B, SMC3, KASH5, MCMDC2, IHO1, C5orf47, DCAF8L1, FCSK, TRMT10A, TCEANC2, TEX15, FBXO31, CSNK1A1L, ZBTB45, SPO11, TIPIN, RAD9B,
RBM44, MAJIN, HESX1, OR2C3, ZNF511-PRAP1, PRSS38, RBMY1E, DMRTC1, FAM9B, KCTD19, M1AP, BRD8, C17orf75, PRDM7, ZNF99, CNTD1, POTEB3, FAM9C, MAGEB17, TIMM29, CCNB3, ANKRD31, TEX264, CCDC73, TEX13C,
ZNF324B, CXorf58, ENSG00000271254, YEATS4, TEX101, LRRC36, HORMAD2, DMRT3, SPAG6, MAGEA9, OTUD6A, CSAG2, PSMA8, SFR1, PRR23B, PNMA6E, SLC4A1AP, SPESP1-NOX5, TPTE, MEIOB, FAM114A2, LCMT2, OR4D2, SYNGR4, MAGEB6,
ENSG00000275869, SYCP3, LY6K, TIPE3, CLSPN, PIGP, CT47B1, TIGD3, ZNF446, HORMAD1, C10orf67, PRR23A, EBAG9, PIGK, RAD21L1, C1orf146, MAGEA9B, RAB6D, SYCE1, SYCP2, FMR1NB, BRME1, RBMXL3, CCDC15, TOPAZ1,
THAP7, TEX19, INCA1, PLEKHG4, VCX3B, MEIOSIN, TEX12, UTS2R, TXNRD3, CDC6, ZNF541, PCGF6, PSMC3IP, C18orf63, HSPA14, GDPD4, TPTE2, DPH7, DMC1, PRIM1, MAGEC1, SUPT20HL1, HDAC6, DAZL, FBXO47,
FAM9A, CENPH, ASZ1
